Organism: Homo sapiens
Source: Human Phenotype Ontology gene annotations

Genes with this phenotype in their diseases (2):
- IRF7 (interferon regulatory factor 7): immunodeficiency 39 (OMIM:616345, 1/1)
- SASH3 (SAM and SH3 domain containing 3): immunodeficiency 102 (OMIM:301082, 1/1)

Phenotype: Severe influenza infection
An unusually severe infection by an influenza virus.
Identifier: HP:0034249
Synonyms: Severe influenza
Parent terms: is a Severe viral infection; is a Unusual influenza infection
